Organism: Homo sapiens
Source: ChEA3 tissue library, breast
Content: genes co-expressed with the factor in samples of this tissue

Co-expressed genes (300):
OR52K2 MTCO1P31 RP11-466F5.6 NXF2B OR1E3 OR10Q2P OR51D1 OR1E1 DMRTC1 SUMO2P3 R3HDM2P2 AC118758.1 RP11-241F15.5 NPAS4 OR2V1 TRIM42 SRRM4 PRDM13 SYT2 RP11-730A19.5 TARDBPP2 USP9YP3 SLC25A52 GS1-259H13.7 RPL7P34
LILRA4 CTD-2026D23.1 BMP15 CFAP100 ABHD17AP9 NKX2-3 LRFN1 OR10J3 TAAR8 KCNMB2 OR11H4 RP13-130D24.1 TULP1 KRT2 RP11-212J19.1 OR1J1 RP11-404F10.6 MYLKP1 GRID2IP G6PC2 OR4D1 AC003958.1 KRT41P SUPT20HL1 CHRNA2
BHLHE22 HSD3BP1 RP1-217P22.2 RP11-344N17.12 FREM3 OR1L6 CCDC60 RP11-6L6.2 CNBD2 SLC25A6P1 INGX SIGLEC21P C9orf152 PBOV1 MARK3P1 RP11-735A19.2 WAS PABPC1L2A FAM27E3 CNIH2 KRT35 TEX26 TRIM73 OR52Z1 CD200
SAP18P2 IGKV3D-25 KCTD8 C16orf78 SRD5A1P1 AOC4P ERVFRD-3 RP11-368M16.10 RP4-654C18.1 KIR3DL3 OR1S2 CFAP57 ARF1P3 RP11-308N19.5 C1QL4 KASH5 RPL29P25 OR2AM1P OR7A3P RP11-336N8.2 TRPM3 ARMC12 FMO6P OR52E8 RP11-452K12.6
FDPSP6 ALG1L12P OR4C2P CFAP65 OR10J8P UBQLN3 FEV AC108938.5 CAMKV CACNA1I SPRR2F RP11-494M8.1 RP11-767C4.1 RNF157 SAMD7 RCVRN CTD-2647E9.1 EEF1A1P32 MT1JP NRXN1 RP4-593M8.1 GUSBP6 RP11-249L12.1 CIMIP7 OR10AB1P
SLC29A4P1 PPP2R2B TBX4 OR4C50P GCNT1P2 PCDHGA6 PRM3 ASS1P10 OR2T6 ZAN SLCO3A1 USP17L5 RP11-407P18.1 PHOX2A RTL1 RP11-388E23.3 SPATA31D3 SSX6P DMRTC1B OTX1 OR51H1 SCN2B CTD-2533K21.3 KCNJ18 RP11-613E4.4
MC2R NR2E1 RP11-235D19.4 ADRA1A RP11-374M1.10 MIOX NXF2 RASL10B AC008173.1 MTND6P1 RP5-967N21.2 RP11-703P11.1 RP11-468N14.6 OR2AT2P OR5D3 OR2T4 OR13C7 PIGPP2 SOX30 OR7G15P MIPEPP2 OR4S2 RP11-432M8.1 GAPDHP34 RPS15AP7
RP1-127L4.10 IGHV3-79 C11orf42 PRSS58 OR2F1 OR10J1 RP11-548K12.12 KRTAP4-1 NDUFB4P5 MTCO2P6 RPA2P2 MIX23P2 OR9M1P HK2P1 TMEM59L RP11-30P21.2 ATG3P1 RP11-611O2.2 RP11-147B8.1 OR52H2P AMELY AKR1B1P7 MTND4P8 OR2M7 TPM3P3
SIGLEC7 ABHD17AP4 RUNDC3B OR2S2 OR7E148P KLK13 DUSP26 OR4D2 SOBP GPR6 OR3A1 GRIK4 USF2 RP11-125H8.1 OR2D2 OR7G3 IGLV8OR8-1 NIFK DNAJC19P9 CTD-2620I22.2 RP11-632K21.3 SNX18P9 CCDC70 LHX5 C16orf90
RBM17P3 OR8T1P BMS1P21 RP11-321E2.5 HSPD1P14 CCL15 GPHB5 PTTG2 SPRR2B RPS23P1 RP11-40H19.1 ZNF536 RP11-309P22.1 RP11-558F24.2 RP11-548K12.13 TSKS PHYHIPL GALNTL5 RBM22P12 OR2T34 OR10J2P AP004289.2 BRI3BPP1 COX6CP2 FSHB
GGT7 OR52E5 CTD-2270N23.1 KCNG2 RP11-456N14.6 RP11-384B12.2 ULBP3 RP11-12A20.6 ELF2 RP11-747I9.1 KLF1 ATP1B2 CFL1P8 AC006026.9 HROB BTF3P11 PGAM1P5 CNGA2 RP11-265B8.5 ENO4 OR4D7P MRPS17P1 DNAH17 SLC19A4P XAGE5
NAB2 RP11-420K14.6 NYAP1 OR13J1 SHISAL2A NDUFS8 RP11-560I19.2 SLC10A4 RP11-1021O19.2 REM2 DLG4 GPR45 CACYBPP1 RP1-142F18.2 KRTAP4-9 CA6 MS4A5 GABRA6 RP11-231P20.2 PES1P2 RAB6B PSG10P FKBP4P7 OR52N4 CD3E

Transcription factor: HOXA6 (homeobox A6)
